urinary system cancer
Homo sapiens, DISEASES (Jensen lab), knowledge channel; confidence from 1 to 5

An organ system cancer that is located in the kidneys, ureteres, bladder or urethra.

Identifier: DOID:3996
Synonyms: cancer of the urinary tract; Cancer of Urinary Tract; Urinary Tract Cancer; urinary tract cancers; Urological Cancer; urological cancers
Parent terms: is a organ system cancer; is a urinary system disease; is a Urologic Neoplasms
Child terms with annotated genes: urinary bladder cancer (27); kidney cancer (16)

Genes annotated directly (2):
- SAA1 (serum amyloid A1): confidence 4, AmyCo
- SAA2 (serum amyloid A2): confidence 4, AmyCo

Genes annotated directly: confidence 5, MedlinePlus (36):
FAT1 STAG2 DGCR8 RAF1 EP300 KMT2B POU6F2 DROSHA AMER1 CDKN1A REST KDM6A IGF2 RHOB CDKN2A TP53 SPTAN1 MDM2 RB1 WT1 KMT2C HRAS KMT2A ERBB2 CREBBP
H19 ELF3 FGFR3 CCNE1 RAC1 CTNNB1 PTEN ARID1A ATM KMT2D PIK3CA

Further genes annotated to more specific terms (4):
PAX6, SMARCA4, SMARCB1, BDNF
